positive regulation of DNA damage response, signal transduction by p53 class mediator (GO:0043517)
Mus musculus, miEAA, GO Annotations indirect mature

microRNAs (33):
mmu-miR-126a-3p, mmu-miR-136-5p, mmu-miR-139-5p, mmu-miR-140-5p, mmu-miR-144-3p, mmu-miR-155-5p, mmu-miR-15a-5p, mmu-miR-196a-5p, mmu-miR-196b-5p, mmu-miR-23a-3p, mmu-miR-27a-3p, mmu-miR-3082-5p, mmu-miR-30e-5p, mmu-miR-3100-3p, mmu-miR-324-3p, mmu-miR-329-3p, mmu-miR-342-3p, mmu-miR-362-3p, mmu-miR-377-3p, mmu-miR-466f-3p, mmu-miR-466f-5p, mmu-miR-466q, mmu-miR-467f, mmu-miR-5135, mmu-miR-542-3p,
mmu-miR-546, mmu-miR-615-5p, mmu-miR-665-3p, mmu-miR-669c-3p, mmu-miR-669d-5p, mmu-miR-672-3p, mmu-miR-704, mmu-miR-876-3p
